# anauxetic dysplasia 2

Organism: Xenopus tropicalis
Source: Alliance of Genome Resources disease annotations
Evidence codes: IEA electronic annotation

A spondyloepimetaphyseal dysplasia that is has material basis in homozygous or compound heterozygous mutation in the POP1 gene on chromosome 8q22.

Associated genes (1):
- pop1 (POP1 homolog, ribonuclease P/MRP subunit): implicated via orthology, IEA based on POP1 (Hsa)

Identifier: DOID:0080962
Synonyms: ANXD2; POP1-RELATED CONDITION
Parent terms: is a autosomal recessive disease; is a anauxetic dysplasia
